Organism: Xenopus laevis
Source: Alliance of Genome Resources disease annotations
Evidence codes: IEA electronic annotation

Associated genes (2):
- ccr2.L (chemokine (C-C motif) receptor 2 L homeolog): marker via orthology, IEA based on CCR2 (Hsa)
- ccr2.S (chemokine (C-C motif) receptor 2 S homeolog): marker via orthology, IEA based on CCR2 (Hsa)

Disease: periapical granuloma
Chronic nonsuppurative inflammation of periapical tissue resulting from irritation following pulp disease or endodontic treatment.
Identifier: DOID:4617
Synonyms: apical granuloma; chronic nonsuppurative apical periodontitis; chronic nonsuppurative periapical periodontitis; Dental Granuloma; Dental Granulomas; Periapical Granulomas
Parent terms: is a periapical periodontitis
